GNAQ (Homo sapiens): relations recorded in MSigDB transcription factor motif sets

GNAQ has its expression controlled by CEBPG; CUX1; FOXO4; MEIS1; SRY; TFCP2; TP53.